Organism: Homo sapiens
Source: Harmonizome dataset DisGeNET Gene-Disease Associations
Set type: disease
Association: gene-disease associations curated from genetic association studies
Measurement: genetic association by data aggregation from genome-wide association and other genetic association studies

Genes (32):
KLRK1, STAT1, KLRC4-KLRK1, STAT5B, ERBB4, RAB4A, MS4A1, VDR, IFNG, CNTN2, B3GAT1, CASP8, CXCR3, MICA, JAK3, IL15RA, CSF3, NCAM1, SBF1, CCR5, TRD, KRT20, TNFAIP3, PKHD1L1, MAP3K5,
IL15, SOAT1, NCR1, TRG, IL2, CD28, STAT3

Gene list: T-Cell Large Granular Lymphocyte Leukemia
A chronic lymphocytic leukemia that exhibits an unexplained, chronic (> 6 months) elevation in large granular lymphocytes (LGLs) in the peripheral blood. (Human Disease Ontology, DOID_0050751)
Link: https://www.disgenet.org/browser/0/1/0/C1955861
